Experiment (factor, cell type, genome): YY1 HEPG2 HG19
Species: Homo sapiens
Database: ChEA3, ENCODE ChIP-seq library
Content: genes bound by the factor in one ENCODE ChIP-seq experiment

Putative targets (849):
AAGAB, AARS2, ACBD5, ACOT8, ACP1, ACP2, ACSF2, ACTR5, ADAT2, ADHFE1, ADSL, AFG2A, AFMID, AGPS, AHSA2P, AHSG, AK9, AKAP17A, AKAP9, AKIRIN1, ALDH1L1, ALG12, ALG5, ALKBH4, AMPD2,
ANKRD39, ANP32A, AP1M1, AP1S3, AP4B1, APOOL, ARFGEF1, ARHGEF17, ASB1, ASTE1, ATE1, ATF7IP2, ATG16L2, ATG4D, ATN1, ATP5IF1, ATP5MF, ATP5MF-PTCD1, ATP6V0A1, ATP6V0A2, ATP6V0D1, ATP6V1G1, ATP9B, ATR, ATXN1L,
B4GALT7, BAX, BAZ1B, BBS1, BCAS2, BET1L, BLCAP, BMS1P4, BOLA1, BPGM, BPHL, BPTF, BRF2, BRK1, BSCL2, BSDC1, BTBD2, BTRC, BUB1B, BUD23, CA5A, CAB39L, CALM2, CALR, CANT1,
CARD8, CARS1, CASC2, CASC3, CASP8, CCDC121, CCDC150, CCDC167, CCDC51, CCDC71, CCDC9, CCT4, CCT6A, CCT6A3P, CCT6B, CDC23, CDC26, CDC37L1, CDK5RAP1, CDK5RAP2, CDK5RAP3, CDK7, CDKL3, CDKN2AIP, CEBPZ,
CENPE, CENPU, CEP126, CERS5, CHAMP1, CHCHD1, CHCHD10, CHD2, CHD8, CIAO3, CIAPIN1, CILK1, CLTC, CNOT1, CNOT4, CNP, CNTLN, COA3, COA4, COA5, COBLL1, COMMD1, COMMD3, COMMD3-BMI1, COMMD9,
COMT, COPS6, COPS7B, COQ5, COX11, COX20, COX6A1, COX7B, CPSF4, CPSF7, CRAMP1, CREBL2, CRTC1, CSNK1A1, CSTF2, CSTF3, CTNS, CUEDC1, CUL3, CWC22, CWC25, CYB5B, DCAF10, DCAF15, DCAKD,
DCP1B, DCTN3, DCTN5, DCUN1D1, DDA1, DDX17, DDX23, DDX46, DDX47, DDX5, DDX50, DDX51, DDX54, DEDD, DENND1A, DEXI, DHODH, DHX35, DKK1, DLG5, DNAAF5, DNAJC17, DNAJC18, DOCK1, DOK1,
DOLPP1, DPF3, DPP9, DR1, DRC4, DRG2, DSG2, DTL, DTX3, DUS4L, DUT, DYNC2I2, E4F1, EBP, ECE2, EDF1, EEF1AKMT2, EHD3, EHHADH, EIF2B1, EIF2S3, EIF3D, EIF3E, EIF3F, EIF3H,
EIF3J, EIF4H, EIF5A, ELP4, EME1, ENDOD1, ENTREP3, EPS15L1, ERAL1, ERCC4, ERI3, ERICH1, ERICH6, ERMAP, ERP29, ESS2, EXD3, EXOC4, EXOSC1, EXOSC3, EXOSC7, EXOSC9, EZR, F7, FABP5,
FAM120AOS, FAM3A, FAM86HP, FAN1, FANCA, FARSB, FASN, FASTK, FASTKD4, FBF1, FBXL18, FBXO4, FBXO45, FEM1A, FGFR1OP2, FHIP2B, FIBP, FIG4, FKBPL, FKRP, FNBP1, FPGT, FPGT-TNNI3K, FRA10AC1, FTO,
FZR1, GALT, GAPDH, GATC, GBF1, GCN1, GDF15, GEMIN2, GFER, GGA2, GGCX, GINS1, GINS2, GLDC, GLMN, GLOD4, GLT8D1, GNPAT, GNPTG, GON4L, GPATCH4, GPBP1, GPX3, GTF2A1, GTF3C1,
GTSE1, GUSB, H2AC20, HASPIN, HBS1L, HIF1AN, HJURP, HNRNPA1L2, HNRNPH1, HNRNPR, HOMEZ, HSD17B10, HSF1, HTT, IARS1, ICMT, IDH3G, IFT122, IFT80, IGHMBP2, IKZF5, ING4, ING5, INTS1, INTS12,
INTS8, INTU, IPPK, IQCH, IRAK1, IREB2, ITGB1BP1, KAT2A, KBTBD4, KCTD2, KCTD5, KIAA1328, KIF15, KIF16B, KIF22, KIF3B, KIF9, KLHL12, KLHL18, KLHL26, KRABD4, KRI1, KRR1, KRT8, KYAT1,
L3MBTL2, LAMTOR1, LARS2, LEPROTL1, LIMK2, LLPH, LMBRD2, LRRC40, LRRC8A, LRRIQ3, LSG1, LSM10, LSM7, LUC7L2, LUC7L3, MAD1L1, MAEA, MANEAL, MAP1S, MARCHF6, MARCHF7, MARCKS, MARS1, MASP2, MCEE,
MCM10, MCM2, MCM4, MEAF6, MED12L, MED22, MED6, METTL16, METTL2B, MFN1, MIER2, MINDY2, MIOS, MIR1181, MIR2110, MIR3928, MIR4707, MIR4754, MKRN2, MMAA, MMACHC, MOCOS, MPHOSPH10, MPI, MPV17,
MPV17L2, MRFAP1, MROCKI, MRPL15, MRPL20, MRPL21, MRPL24, MRPL27, MRPL33, MRPL37, MRPL39, MRPL42, MRPL45, MRPL47, MRPL58, MRPS10, MRPS12, MRPS14, MRPS16, MRPS27, MSRB1, MTERF4, MTF1, MTF2, MTHFD2L,
MTMR8, MTO1, MYL6B, MYSM1, MZT2B, NAPB, NAT10, NCAPH2, NCOR1, NDOR1, NDUFA10, NDUFA12, NDUFA13, NDUFA3, NDUFAB1, NDUFAF1, NDUFB10, NDUFS3, NDUFS5, NDUFS8, NDUFV3, NECAP1, NEK11, NET1, NEURL4,
NFATC2IP, NFX1, NFYA, NHLRC1, NHLRC2, NIPBL, NIT1, NKIRAS2, NME1, NME1-NME2, NOB1, NOC2L, NOL11, NOP58, NR0B2, NSMCE1, NSRP1, NSUN5, NUDT13, NUDT16L1, NUDT5, NUDT9, NUF2, NUFIP1, NUP107,
NUP133, NUP188, NUP93, NUS1, OAZ1, OIP5, OPA1, ORC3, OSBPL11, OTUD6B, OVCA2, PALB2, PARP1, PCED1A, PCF11, PCM1, PCMTD1, PCMTD2, PCYT1A, PDPK1, PDSS2, PEDS1, PEDS1-UBE2V1, PEX12, PEX13,
PEX3, PFDN2, PFDN5, PFKL, PGAP3, PGD, PGS1, PHIP, PHRF1, PIAS4, PICK1, PIGA, PIGV, PIN4, PIP4K2C, PLAG1, PLEKHM3, PMF1, PMF1-BGLAP, PMPCA, POFUT2, POLE4, POLR1A, POLR1F, POLR2D,
POLRMT, POP5, POT1, PPA1, PPCDC, PPIH, PPP1R12B, PPP2R3C, PPP2R5E, PPP4R2, PPWD1, PRCC, PRKAA2, PRKDC, PRMT1, PRMT5, PRMT7, PRPF38A, PSMA2, PSMB4, PSMD1, PSMD4, PTAR1, PTCD3, PTDSS2,
PTPN1, PTPN18, PTRH1, PTRHD1, PUF60, PUM1, PYCR3, QARS, QTRT2, RAB22A, RAB24, RAB28, RAB4B, RAB4B-EGLN2, RABEP2, RABL3, RACGAP1, RACK1, RAD21-AS1, RAD54L, RANBP10, RANBP6, RANGAP1, RARS2, RASA1,
RAVER2, RBBP9, RBL1, RBM12B, RBM19, RBM28, RBM34, RBM8A, RBSN, RCE1, RCHY1, RFC2, RFC3, RFT1, RGPD8, RIDA, RIT1, RNASEH1-DT, RNF115, RNF181, RNF185, RPAP2, RPE, RPL13, RPL19,
RPL21, RPL21P28, RPL24, RPL27, RPL28, RPL34, RPL35, RPL35A, RPL36, RPL37, RPL37A, RPL41, RPP40, RPRD1A, RPS14, RPS27, RPS6, RPSA, RRAGA, RRN3, RRP15, RRP1B, RRP36, RSAD1, RSRC2,
RWDD3, S100A13, SAE1, SAFB2, SAMM50, SAP18, SART1, SASS6, SBF1, SCAND3, SCAP, SCARB1, SCLY, SCO1, SCYL3, SDF2, SDHAP3, SDHC, SEC22B, SEC23IP, SEC31A, SERAC1, SERINC1, SERPINA11, SEZ6,
SF3A3, SF3B1, SIAH1, SIK3, SIN3B, SIRT2, SIRT6, SKIC8, SLAIN2, SLC20A1, SLC25A44, SLC25A5, SLC30A6, SLC33A1, SLC35A2, SLC39A3, SLC45A4, SLC6A11, SLC7A5, SLC7A5P2, SLC7A6OS, SMC2, SMC4, SMCHD1, SMG5,
SMG7-AS1, SMG8, SMIM26, SMOC1, SMPD2, SMURF2, SNAPC3, SNORA57, SNORD32A, SNRNP200, SNRNP27, SNRNP40, SNRPE, SNRPF, SNX14, SNX27, SORL1, SPAG5, SPAG5-AS1, SPATA20, SPC24, SPC25, SPCS2, SPEF1, SPG7,
SPPL2B, SPRY4, SREBF2, SRP72, SRPK1, SRSF11, SRSF6, SSBP1, STAG3L4, STOML2, STX18, SUCLG2, SUPT3H, SURF2, SUV39H1, SUV39H2, SYF2, SYP, TAPT1-AS1, TBC1D10B, TBC1D15, TBL3, TCERG1, TDP2, TEFM,
TEX9, TFAM, TFIP11, THADA, THAP4, THAP6, THAP7-AS1, THOC5, THPO, TIA1, TIMM17A, TMCO1, TMCO6, TMED10, TMED9, TMEM128, TMEM167B, TMEM177, TMEM203, TMEM208, TMEM214, TMEM234, TMEM39A, TNFAIP1, TNKS2,
TNRC6A, TNS1, TOLLIP, TOMM5, TOMM7, TOP3B, TOR1A, TOX4, TPR, TPRKB, TRAPPC3, TRAPPC4, TRAPPC8, TRIAP1, TRMT44, TRMT61B, TRPC4AP, TTC21B, TTC8, TTK, TTTY15, TUBB4B, TUFM, TYW1, TYW3,
U2SURP, UBA52, UBA6, UBAC2-AS1, UBAP1, UBE2Q1, UBE2V2, UBE3A, UBE3B, UBE4B, UBXN1, UBXN8, UCKL1, UFSP2, UGDH, UNC50, UPF3B, URM1, UROD, USE1, USP15, USP4, UTP11, UTP20, UVRAG,
VEZT, VIRMA, VPS11, VPS13D, VPS29, VPS50, VPS72, VTA1, VTRNA1-1, VTRNA1-2, WASHC2A, WDR33, WDR37, WDR48, WDR90, WIZ, XPC, XRCC1, XRCC5, XRRA1, XTBD1, YAE1, YJU2, YTHDF3, YWHAB,
ZBTB4, ZC3H12A, ZCCHC4, ZDHHC12, ZER1, ZFAND1, ZFYVE26, ZKSCAN7, ZMAT2, ZMPSTE24, ZNF148, ZNF17, ZNF180, ZNF182, ZNF184, ZNF207, ZNF212, ZNF214, ZNF226, ZNF227, ZNF230, ZNF25, ZNF277, ZNF285, ZNF300,
ZNF317, ZNF331, ZNF408, ZNF551, ZNF552, ZNF559-ZNF177, ZNF561, ZNF562, ZNF573, ZNF579, ZNF581, ZNF582, ZNF587, ZNF594, ZNF598, ZNF614, ZNF621, ZNF815P, ZNF821, ZNF830, ZNF883, ZSCAN9, ZSWIM1, ZWINT
